Gene set: MP_DECREASED_SKELETAL_MUSCLE_FIBER_SIZE
Species: Mus musculus
Database: MSigDB 2026.2.Mm, Mammalian Phenotype Ontology
Description: decrease in the size of the large multinucleated cells that make up the skeletal muscles
Exact source: MP:0009400

Members (101):
Als2, Gmppa, Dmpk, Cebpb, Eif3f, Fbn2, Runx3, Hspd1, Col25a1, Vapb, Ppp3cb, Ldb3, Wasf1, Dnajb4, Mbnl2, Dnm2, Neb, Myoz1, Dock1, Adamts10, Orai1, Matr3, Clcc1, Asah1, Fzd4,
Trim32, Pomgnt1, Rer1, Epg5, Cth, Scn8a, Dmd, Rps6kb1, Capn3, Plec, Ep300, Ttpa, Bub1b, Smn1, Sypl2, Tcap, Myh3, Stim1, Ark2n, Ecsit, Slc6a8, Ttn, Lep, Barx2, Lamc1,
Klhl40, Lmod3, Ski, Foxn1, Sgcg, Usp19, Chchd10, Acta1, Ar, Magel2, Mnx1, Col13a1, Dst, Dusp1, Fhl1, Pus1, Cfap276, Ltn1, Chst14, Mbnl3, Plpp7, Pabpn1, Ryr1, Slc6a6, R3hdml,
Arhgap26, Ighmbp2, Scyl1, Pax7, Myh4, Lmna, Myoz2, Agtpbp1, Parl, Prkab2, Selenon, Tnnt1, Itga7, Plaa, Npl, Trim72, Vegfa, Zfp106, Sod2, Tars3, Des, Slc18a3, Morc2a, Pacsin3, Afg3l2,
Mtm1
